Transcription factor: OLI1 (F0 ATP synthase subunit c)
Organism: Saccharomyces cerevisiae
Source: TFLink, small- and large-scale evidence

Targets (889):
AAC1, AAC3, AAD10, AAD15, AAD16, AAD3, AAD6, AAT1, ABP1, ABP140, ABZ1, ACA1, ACH1, ACM1, ACO1, ACS2, ADD37, ADE1, ADE12, ADE13, ADE16, ADE17, ADE2, ADE3, ADE4,
ADE5, ADE6, ADE8, ADH3, ADH4, ADH5, ADH7, ADI1, ADK1, ADR1, ADY4, AEP2, AGA2, AGX1, AHC2, AIM21, AIM33, AIM34, AIM4, AIM44, AIP1, AIR1, AKR2, ALD2, ALD5,
ALD6, ALG5, ALO1, ALT1, AMD1, ANS1, APA1, APC9, APE1, APL5, APL6, APM1, APM3, APS1, APT1, AQY1, ARA1, ARA2, ARB1, ARC1, ARC35, ARE1, ARO2, ARO9, ARP2,
ARP5, ARP9, ARV1, ASG7, ASI1, ASP3-1, ASP3-2, ASP3-3, ASP3-4, ATF1, ATG19, ATG23, ATG33, ATG34, ATM1, ATP14, ATP15, ATP16, ATP19, ATP20, ATP22, ATP7, AYR1, AYT1, BAT2,
BCH1, BDH1, BDP1, BDS1, BFA1, BFR1, BLI1, BNA1, BNA2, BNS1, BOP2, BPT1, BRO1, BRR1, BRX1, BUB2, BUD20, BUL2, BUR2, BUR6, BXI1, CAF120, CAR2, CCT4, CCT5,
CCT8, CCW12, CCW14, CDA1, CDC1, CDC14, CDC21, CDC28, CDC5, CEM1, CET1, CFD1, CGR1, CHA1, CIK1, CIN2, CIR1, CIR2, CIT1, CIT2, CLU1, CMC2, COA3, COA4, COA6,
COG5, COQ11, COX12, COX13, COX16, COX17, COX19, COX20, COX5A, COX5B, COX6, COX7, COX8, COX9, CPR8, CPS1, CRG1, CRH1, CRP1, CRZ1, CSC1, CSE4, CSH1, CTF19, CTF8,
CTR3, CTR9, CTT1, CUE5, CUP1-1, CUP1-2, CUP9, CYC1, CYC7, CYK3, DAL5, DAL7, DAN1, DAP1, DBP5, DBP6, DCP2, DCS1, DCS2, DDR2, DDR48, DEF1, DIA4, DIF1, DIM1,
DLD1, DLD2, DLD3, DMA2, DOM34, DPL1, DPS1, DSE3, DSK2, DYN3, EAR1, ECM1, ECM15, ECM19, ECM38, ECM8, EDC2, EFM2, EFM6, EFR3, ELC1, ELO1, ELO3, ELP3, ELP6,
EMC6, EMG1, EMI1, EMP46, EMP47, END3, ENO1, ENP2, EOS1, ERB1, ERG13, ERG20, ERG26, ERG27, ERG28, ERG8, ERO1, ERP3, ERV2, ERV41, ESBP6, EXG1, EXG2, EXO5, FAA4,
FAT1, FBA1, FCF2, FCY2, FCY21, FCY22, FES1, FET4, FIG1, FIS1, FIT2, FLC1, FLO9, FMP16, FMP27, FMP33, FMP46, FOL1, FRE2, FRE8, FUN12, FUS2, FYV6, FYV7, GAB1,
GAD1, GAL10, GAL11, GAS2, GAS3, GAS4, GCD1, GCS1, GCV1, GCV2, GCV3, GDH2, GDH3, GDS1, GDT1, GET3, GGA2, GID8, GIN4, GIT1, GLK1, GLN1, GLO4, GLR1, GND1,
GOR1, GOT1, GPD1, GPD2, GPG1, GPM2, GPN3, GPX1, GRE2, GRX8, GSP1, GSP2, GUS1, GVP36, HAL9, HAP3, HAS1, HBS1, HEK2, HEM4, HHO1, HIR2, HIS1, HIS3, HIS4,
HIS5, HIS7, HMG1, HMS1, HMX1, HO, HOF1, HOR7, HPA3, HPF1, HPT1, HRP1, HRT3, HSC82, HSP12, HSP150, HSP31, HSP42, HSP82, HTB1, HUB1, HUG1, HXK2, HXT11, HXT12,
HXT17, HXT2, HXT3, IDH1, IDP2, IDP3, IFH1, IGO1, ILV3, IMA2, IMA3, IMD1, IME2, INH1, IPI3, IRC15, IRC22, IRC24, IRC6, IXR1, KAR9, KEL3, KGD2, KIN3, KIN4,
KKQ8, KNS1, KRE33, KRE5, KTR2, KTR3, KTR5, LAG1, LCL2, LDB18, LDS2, LEU1, LOH1, LOT5, LPX1, LSM1, LSM6, LSM7, LST8, LTP1, LYS20, LYS21, LYS9, MAE1, MAK11,
MAK31, MAL33, MAP2, MBP1, MCA1, MCH4, MCT1, MDH1, MDH2, MDM20, MDM35, MDM36, MDM38, MER1, MET12, MET3, MET32, MET6, MFA1, MFA2, MGE1, MHF1, MHF2, MIC10, MIC12,
MID1, MID2, MKC7, MKS1, MLH1, MLP2, MMR1, MMS2, MNL2, MNN1, MNS1, MOT3, MPD2, MRH1, MRM1, MRP2, MRP49, MRPL25, MRPL27, MRPL39, MRPL4, MRPS16, MRT4, MSA1, MSA2,
MSC1, MSC6, MSH2, MSL5, MTC2, MTD1, MUB1, MUP1, MVB12, MYO5, NAB3, NAP1, NAT1, NCE103, NCL1, NDD1, NDE2, NDI1, NDL1, NDT80, NEW1, NIT1, NOP1, NOP10, NOP12,
NOP13, NOP58, NOP8, NOT5, NPL3, NPL6, NQM1, NRG2, NRT1, NSA1, NSE5, NSG1, NTC20, NTH1, NUD1, NUF2, NUP42, OAC1, OAZ1, ODC2, OLI1, OM45, OPT2, ORC3, ORM2,
OSW2, OXA1, PAC10, PAI3, PAN5, PAP2, PAU17, PAU3, PBA1, PBI2, PCL10, PCL9, PCT1, PDA1, PDH1, PDR11, PDR17, PEP12, PEP5, PER33, PET100, PET18, PEX25, PEX27, PEX34,
PFA4, PGA1, PGI1, PGK1, PGM1, PHB2, PHM6, PHO11, PHO12, PHO2, PHO3, PHO5, PHO8, PHO81, PHO84, PHO86, PHO89, PHO92, PIC2, PIL1, PIR1, PIS1, PLB3, PMP1, PMT3,
PMT7, PNP1, POL30, POM33, POP1, POP2, PPM2, PPX1, PRE5, PRE6, PRE8, PRM1, PRM2, PRM4, PRM6, PRM9, PRO2, PRP22, PRP43, PRS4, PTC5, PTC7, PUB1, PUN1, PUS2,
PUS4, PUT1, PWP2, PYC1, QCR10, QCR6, QCR7, QCR8, QCR9, QDR2, QRI5, RAD23, RAD59, RAS2, RAX1, RBL2, RCK1, RCR1, RDL1, RDS3, REH1, RET2, REX2, RFA1, RFA2,
RFA3, RFC1, RFC3, RFC5, RFU1, RGM1, RHO5, RIB4, RIB5, RIF2, RIP1, RIX7, RKM1, RMP1, RNA1, RNH203, RNR1, ROM1, ROX3, RPA190, RPA49, RPC37, RPL13A, RPL13B, RPL15A,
RPL15B, RPL35B, RPL37B, RPL5, RPL7A, RPL7B, RPL8A, RPL9A, RPN10, RPN8, RPS11B, RPS13, RPS14B, RPS29A, RPS4A, RPS6A, RPS7B, RPS8B, RPS9B, RQC2, RRB1, RRN5, RRP7, RRT15, RSC8,
RSN1, RSR1, RTA1, RTC3, RTK1, SAC1, SAM1, SAM3, SAN1, SBP1, SCJ1, SCP1, SDH2, SDH3, SDH4, SDH6, SDO1, SEC2, SEC26, SEC28, SEC8, SED1, SEG1, SEM1, SEN1,
SEO1, SER1, SER2, SER3, SER33, SES1, SFB2, SFH5, SFK1, SFT1, SHC1, SHM2, SHO1, SHP1, SHS1, SHU1, SIM1, SIP18, SKI7, SKP2, SKS1, SMA2, SMB1, SMD2, SMD3,
SMM1, SNA3, SNC1, SNO1, SNO2, SNO3, SNZ1, SNZ2, SNZ3, SOL3, SOL4, SOM1, SOP4, SPC1, SPC3, SPC98, SPE4, SPI1, SPL2, SPO1, SPO19, SPO21, SPO77, SPT21, SPT5,
SPT7, SRB6, SRM1, SRN2, SRO77, SRP1, SRP101, SRP72, SRX1, SSB1, SSE2, SSN3, SSP1, SSP120, SSS1, SSU1, SSZ1, STB1, STB2, STE18, STE23, STF2, STP3, STP4, STR2,
STV1, SUB2, SUE1, SUI2, SUL2, SUP45, SUT2, SVF1, SVL3, SVS1, SWI1, SWS2, SYM1, TAF12, TAF4, TAH18, TAT1, TCB2, TCB3, TCM62, TDA10, TDA6, TDH1, TDH2, TDH3,
TEA1, TES1, TFB2, TFB4, TFS1, THI11, THI12, THI13, THI7, THI72, TIF34, TIF4631, TIM11, TIM44, TIM50, TIM8, TIM9, TIP1, TIP20, TIR1, TMA10, TMA46, TMT1, TNA1, TOM6,
TOM7, TOM71, TOS3, TOS6, TPA1, TPC1, TPO1, TPO2, TRE1, TRM1, TRM2, TRM3, TRM44, TRM8, TRP4, TRR1, TRX1, TRX2, TRX3, TSA2, TSC10, TSL1, TSR2, TUB3, TUP1,
TY2A-C, TY2A-OR2, TYE7, UBC11, UBC12, UBC5, UBP11, UBP7, UBX6, UGA1, UGA2, UGP1, UPS2, URA1, URA3, URA4, USO1, UTP14, UTP15, UTP22, UTP4, VHR2, VID27, VMA3, VMA8,
VOA1, VPS1, VPS4, VPS60, VTA1, VTC1, VTC2, VTC3, VTC4, VTH2, VTS1, WHI2, WRS1, WSC4, XYL2, YAR1, YCK1, YDJ1, YEH1, YET2, YET3, YGP1, YHB1, YHC1, YHM2,
YNK1, YOS1, YOX1, YPC1, YPK2, YPS1, YPS3, YRF1-7, YRO2, YSF3, YTM1, ZPR1, ZRT1, ZWF1
